high-affinity IgE receptor activity
Canis lupus familiaris, Gene Ontology annotations

Combining with high affinity with an immunoglobulin of the IgE isotype via the Fc region, and transmitting the signal from one side of the membrane to the other to initiate a change in cell activity.

Identifier: GO:0019768
Synonyms: high affinity IgE receptor activity
Parent terms: is a IgE receptor activity
Aspect: molecular function
Evidence codes: IBA biological aspect of ancestor; IEA electronic annotation

Genes annotated directly (1):
- FCER1A (Fc epsilon receptor Ia): enables, IBA; IEA
